# acetoacetyl-CoA hydrolase activity

Organism: Rattus norvegicus
Source: Gene Ontology annotations
Aspect: molecular function
Evidence codes: IEA electronic annotation; ISO sequence orthology; ISS sequence or structural similarity

Catalysis of the reaction: acetoacetyl-CoA + H2O = acetoacetate + CoA + H+.

Genes annotated directly (1):
- Acot8 (acyl-CoA thioesterase 8): enables, IEA; ISS; ISO

Identifier: GO:0047603
Parent terms: is a acyl-CoA hydrolase activity
